Transcription factor: hlh-1 (Myoblast determination protein 1 homolog)
Organism: Caenorhabditis elegans
Source: TFLink, small- and large-scale evidence

Targets (4):
his-72 tnt-3 hlh-1 rsp-6
